Familial papillary or follicular thyroid carcinoma ORPHA:319487
Homo sapiens, Enrichr library Orphanet Augmented 2021

Set type: genes associated with a disease
Resource: http://www.orphadata.org/

Genes (103):
PTPRF TOM1L1 SERPINA6 PRDX4 CARD10 KRT18 FOXA1 GNG12 RDH10 TM4SF4 CCN1 RAI14 MINPP1 GC FLRT3 SLC44A3 F13B LRIG3 ABCC6P2 SH2D4A GPR39 RNF128 NR2F2 BAIAP2L1 NDFIP2
C1orf53 FOXA3 EHHADH PPIC NR2F6 FOXE1 LMAN1 ADGRG6 HABP2 CYP39A1 GGH LGR4 FGG RND3 ERICH5 FOXA2 PON2 SHB SERPINA4 AJUBA CLTRN LURAP1L GATA6 KDELR3 KDELR2
RIPK4 KRT8 SNX7 ARHGEF16 PLS3 PTGR1 DMRTA1 LRP11 PLOD2 DHCR24 EGFR PERP AADAC DSG2 TSPAN12 MYO1B MAT1A PLS1 YAP1 LRP5 PCSK9 SMARCA1 JPT2 SLC39A14 CLDN12
STEAP1 FGB UGT1A6 FETUB DSP MET ABCD3 TSPAN6 ERRFI1 THAP10 NUDT12 SDC1 GSTA2 SPR MID1 AMBP FGA TMEM37 POGLUT2 CLDN1 TEAD1 SAA4 EPHA2 IGFBP1 EVA1A
UGDH FGL1 F2
